Stomatocytosis Result
Homo sapiens, DisGeNET, all sources

UMLS: C0677598
Class: Laboratory or Test Result

Score 0.3 or more (3):
- RHAG (Rh associated glycoprotein)
- SLC2A1 (solute carrier family 2 member 1)
- PIEZO1 (piezo type mechanosensitive ion channel component 1 (Er blood group))

Score 0.1 to 0.3 (10):
EPB41, ERF, GP1BA, GYPC, SLC4A1, SPTA1, SPTB, ABCB6, ABCG5, ABCG8
